SAV1
Homo sapiens, miEAA, NPInter mature

microRNAs (27):
- hsa-miR-30d-3p
- hsa-miR-548w
- hsa-miR-4272
- hsa-miR-3190-5p
- hsa-miR-548n
- hsa-miR-379-3p
- hsa-miR-548t-5p
- hsa-miR-16-1-3p
- hsa-miR-875-3p
- hsa-miR-410-3p
- hsa-miR-606
- hsa-miR-1244
- hsa-miR-548l
- hsa-miR-548d-3p
- hsa-miR-617
- hsa-miR-3192-5p
- hsa-miR-630
- hsa-miR-1299
- hsa-miR-3185
- hsa-miR-3133
- hsa-miR-548c-3p
- hsa-miR-2054
- hsa-miR-101-3p
- hsa-miR-30a-3p
- hsa-miR-548j-5p
- hsa-miR-7-2-3p
- hsa-miR-3529-5p
